PMC4595011-pgen.1005555.s003.xlsx-COMMON DOWN-regulated-Ensembl Gene Id
Homo sapiens, Enrichr library Rummagene signatures

Study: PMC4595011
Set type: gene sets mined from supplementary tables of open-access papers
Resource: https://rummagene.com/

Labelled down (288):
ADD2, EGR2, CTSV, NAT8B, IFIT2, SOX2, ITGB3, EPHA2, SLC25A48, CALCR, STARD8, GGTLC2, SH2B3, GUCY1A2, ANXA13, SSX4B, SELPLG, SSX1, SSX5, PMP2, ENDOU, CNTNAP3, MS4A7, STT3B, RASGRP3,
RBM20, PARM1, SVIP, GZMH, HMMR, CXCL2, PROM1, CXCL1, TEX15, ANKUB1, LAMC3, CEACAM5, DYNLT4, GBA1, CEACAM6, KIF4A, PSG7, IL12A, BCL2A1, PLA1A, CNTNAP3B, CGNL1, SSX7, GRAP2, SPP1,
TMC8, NRG3, IL11RA, USP18, GGT1, CYFIP2, MAL, ARPP21, BIRC7, SNCB, MX2, SEMA3A, CAMKK1, COL17A1, GHR, PSG3, UNC5CL, PPEF1, TMEM59L, PFKFB4, PLTP, SLAMF9, PER3, CTHRC1, IQGAP2,
HYOU1, HSD17B6, VAV3, PSG4, ADHFE1, PREX1, ZC3H11A, MMP8, CENPF, EVI2B, TENT5C, TPPP, SERPINA1, NAP1L5, SSX8P, SPTA1, KIF15, PSG6, BUB1, IGSF8, GLIPR2, NYAP1, MBL2, CFAP61, PKD1L1,
PSG1, MLANA, PKD1L2, ZNF366, FCGR2A, MYO5B, CHRNA3, PPP1R14C, TRPM6, KLHL41, PSG9, MCAM, NEMP1, ANLN, SLC19A2, CKMT2, SLC4A4, ARHGEF39, TRPM1, USP41P, SSX4, PIK3AP1, RRM2, NUP210, STOM,
TRAK2, ACSL5, SEMA7A, EPSTI1, ISG15, BBS5, ACVR1C, CTSL, PPP1R14A, APOBEC2, ZC3H11B, MARCHF3, GDF15, HES1, CEACAM7, UBAP1L, IRF7, CDCA2, PSG8, HKDC1, MEI1, CPXM1, OPRD1, CCND1, GRB14,
ACTN2, SH3TC1, DENND2D, ITGA7, HJURP, LHFPL3, GZMB, IL33, DEPDC1B, POLQ, KIAA1210, STAT1, GRK3, DCT, SERPINA5, MTUS1, SAPCD2, NINJ2, TDRD7, LAMA1, AS3MT, SELL, LRRC4, MYH10, DNASE2B,
HECW2, PARP9, ERC2, RIGI, SSX9P, TKTL1, KIAA0319, TNFAIP6, CYP2S1, RASSF3, HBD, KRT23, SSX2B, MKI67, HTR2B, PDE3B, CLSPN, IQGAP3, CHRNA1, FES, SSX6P, NABP1, CDC25A, GRPR, SACK1D,
KRT79, ABCE1, IGF2R, SPAG5, CUBN, MUC5B, CXCL3, TGM2, CEACAM1, GGTLC1, ZDHHC11B, ACP3, PLK3, GALNT3, AIM2, IFIT3, GLMP, OAS2, DMXL2, PENK, AURKB, KIF4B, SSX3, TMEM130, ATP6V0D2,
CSMD1, CKAP2L, MME, TSPAN15, GGT3P, TSPO2, SSX2, HTR3B, KIRREL2, FYB1, HOGA1, TSBP1, GGTLC3, GPR65, IFI44, CHST11, ZDHHC11, TAGAP, SLC5A4, AMZ1, ASAH1, MX1, NRP2, ZNF703, CNTNAP3C,
APOLD1, C1S, GGT2P, DISC1, CA8, TNFSF4, RNF213, RASGRF1, DKK2, HELZ2, CIT, GIMAP5, CLU, AKAP12, CTH, KIF21B, ALDH1A1, NAT8, FAM151B, CENPI, OBSCN, TTC39A, KNL1, LDB3, HBB,
CPA2, SHROOM3, SPTBN5, CDH23, LY96, TNFSF15, OAS3, EMID1, IGFBP2, SAMD9L, DHX58, EVI2A, PLXNC1
